# HOXB1 (homeobox B1)

Organism: Homo sapiens
Source: ChIP-Atlas target genes
Method: ChIP-seq peaks within 1 kb of the transcription start site, averaged over public experiments; at most 1,000 genes are listed

Genes ranked by mean peak score (3):
MTRNR2L8, MTRNR2L2, HES5
